Compound: PD224392
Species: Homo sapiens
Database: Probes & Drugs

Targets (6):
- BTK (Bruton tyrosine kinase): covalent
- JAK3 (Janus kinase 3): covalent
- MAP2K4 (mitogen-activated protein kinase kinase 4): covalent
- MAPK1 (mitogen-activated protein kinase 1): covalent
- MELK (maternal embryonic leucine zipper kinase): covalent
- RPS6KA3 (ribosomal protein S6 kinase A3): covalent
